# NH-12

Organism: Homo sapiens
Source: Enrichr library DepMap CRISPR GeneDependency CellLines 2023
Set type: genes whose CRISPR knockout reduces the fitness of a cancer cell line
Resource: https://depmap.org/

Genes (441):
FERMT2, TRAF2, CDS2, NDUFA13, COX6C, C17orf58, ZNF322, C16orf86, ERCC6L, TRIP13, SLC2A1, C9orf78, MRPL11, PKN3, COX5B, SH3BP5L, LIAS, DAZAP1, PRDM10, SLC25A19, MTF1, DYRK1A, CPAMD8, HAP1, PRR7,
PSPC1, QSOX2, APC, MAPK8IP3, MRPS2, LCE1F, SUMO2, CNOT2, YPEL1, MYSM1, EMC8, HS1BP3, SPRR1B, OTUD5, DUSP22, SOWAHC, PPM1G, IREB2, RNF123, GLTP, ABHD17A, LCE2C, CHTF18, CAB39, FBXO7,
RPL21, KIF15, TNFRSF8, MYCBPAP, MRPS18B, WAPL, ARID1A, POLR2M, INTS14, PARP1, RFWD3, NDUFB4, JAZF1, DNM1, MPRIP, UCHL5, RRN3, LCN10, KRTAP9-6, ISL1, ZNF622, RPL35A, SLC25A5, KRTAP21-1, PRKAR1A,
LIMD2, NISCH, SLC16A5, NONO, C16orf90, IGLON5, INTS15, SCRT1, BARD1, MUC20, RPL23A, PPP1R3E, HCFC1R1, SRCIN1, INTS10, ODF1, HID1, SUZ12, SDHB, KDSR, HEXIM1, ALG10, QRSL1, PTBP1, ERCC6L2,
MRPL50, SLC20A1, MTRF1L, BRD1, PCGF3, APC2, HDAC2, GRAP, MCMBP, NDUFS2, ZEB2, NAV1, LIN9, PIK3CA, MBLAC1, ST3GAL1, FCGR1A, TUBE1, DOLK, NTAN1, MSI2, H3-3B, LAGE3, RPL6, COQ2,
ISCA1, DICER1, EPOP, IL9R, MRPL46, GIGYF2, SAR1A, ENG, C8orf33, LSM14A, H2AC7, ANKS3, LIN54, BRMS1, FBLIM1, KRTAP5-1, RPL7L1, NASP, MKI67, CENPF, TOX4, KRT8, TEDC2, MYCN, GATA3,
TEN1, KNTC1, STAG2, STXBP1, DCP2, C19orf25, THAP5, CIRSR, INPP5B, MDM4, POM121, CENPP, UBR5, SRSF9, GCN1, WDR26, H3C7, SAP130, SIVA1, ATP5PF, SNRPD3, EEF1A1, FASN, RHOV, RBM12,
PTOV1, CCDC137, INTS4, CYC1, MICOS13, XRCC2, LIG1, PRPF39, EIF4H, VTI1B, RPS10, EGR2, NDUFC1, MED19, MRPS35, SETD2, SSBP3, SMARCA4, GGT1, UQCR11, XAGE3, PCDHGC3, NAMPT, TYRO3, DLD,
NPM1, CKS2, VOPP1, PPIH, HASPIN, ADRM1, ENHO, NXT1, PNKP, COX4I1, TACC3, ARAP1, ZIC2, BBLN, DMAC1, RPL15, CENPX, RHOC, DMRTA2, NDUFB11, TEDC1, TPSAB1, PTMS, ATP13A1, PDE6G,
ALG8, ASB6, CENPU, PSG5, HAND1, MXRA7, NDUFA6, NDUFS1, PTTG1, H3C4, LSM12, AARS2, NR2C2AP, YWHAZ, NDUFB2, TWNK, VEZT, ADH5, ARHGEF5, EXTL3, SLC25A38, DLST, THRSP, ENDOG, SHOC2,
ZFR, CNOT7, MAF1, DROSHA, GLRX3, RPL13A, SACK1C, PLEKHM1, SMG1, USE1, FAM168A, CEP350, KAT7, KRTAP5-3, PYURF, RSPH9, TPGS1, RPL36A, INTS13, ASS1, AFMID, IRS2, RNF169, BTBD7, RTTN,
MRPS25, HSF1, CEP152, PPM1D, TFAP2B, C10orf88, NFRKB, COX11, JMJD6, OGA, FDX1, RPL22L1, NBEAL2, NDUFA8, RNF168, SVBP, LCN15, TUBA3C, BRPF1, CNOT11, POT1, RANBP3, TUBD1, CITED4, RAF1,
BMF, PDCL3, EDC4, ATP5MGL, PRKCE, NDUFB8, EAF1, VEZF1, CDIN1, RHOF, SACK1E, TOR2A, MAFG, NDE1, CNOT9, SLC25A51, LDB1, RAB43, EIF3K, TMEM44, NDUFA9, SMS, PPM1E, STRADB, VPS53,
GATA2, BRCA1, PHOX2A, CDK6, WDR36, CTC1, NUDT16L1, KEAP1, KIF14, LPAR1, BAP1, TCERG1, CANT1, DDX1, LMNA, GLRX5, WDR48, AMBRA1, LMX1B, VPS54, IGF1R, COX6B1, CA5A, RPSA, USP1,
TRIP6, WDR70, TRNAU1AP, SMIM3, NPB, ZWILCH, LCE3A, ARRDC1, FIS1, DPP7, NAA30, MICOS10, NMNAT1, FUT4, PDCD6IP, SCG5, UQCRQ, UBAP2L, POGZ, PCDHB7, KRTAP10-9, NAA38, CACNA1B, CENPO, MRPL14,
TRIM9, KLHL11, RBBP7, UBE2Z, KMT2D, KIAA2013, KATNB1, TRIM54, GTSE1, ATE1, CEND1, H3C11, ADAMTSL5, RSRC2, KCNJ9, KIF18B, GPATCH2, MEAF6, NDUFB1, ACD, ATP5MG, NFE2L3, LCN8, MATR3, MYBL2,
FAM171A2, YPEL3, FURIN, HSD17B10, STARD7, MBTD1, CHTF8, KRT31, PSRC1, FAAP100, WSB2, IRF2BP2, WDR73, PGAP6, ENSA, DIDO1, PBX2, RPS2, SAFB, UQCRB, MAD1L1, CIT, CDC42SE1, BCL2, FOXJ1,
ARHGAP11A, MRPL17, MEIS1, ABRAXAS1, NDUFA2, FBXW7, MDM2, PCM1, GBGT1, GNA11, FPGS, TMEM92, RHBDF1, AP1S2, GOT2, ATP5ME
